ELK1 (ETS transcription factor ELK1)
Homo sapiens, ChEA3 tissue library, circulatory

Content: genes co-expressed with the factor in samples of this tissue

Co-expressed genes (300):
MLF2, SACK1H, PFN1, ARHGEF5, TBC1D2, BAIAP2L1, C8orf33, HSPBP1, GPR156, WWC1, SLC35H1, SDC4, SLC39A3, RPL8, GSS, MANBAL, HCN2, HSD17B10, DDX27, RP11-173M1.5, SNX8, SLC7A5, SLC2A4RG, CCNE1, TSR2,
F8A1, HMSD, RRP9, ENTPD2, PRSS22, LDOC1, FBXO41, TMEM151A, PPFIA3, DNTTIP1, FBXL16, ADRM1, TOMM40, NSUN5, ERI3, MCIDAS, GRB7, LHX1, SMYD5, DNAAF3, CYBA, DDR1, KCTD14, UBE2S, CDK5R2,
PHF21B, SLC25A39, B4GALNT1, PIP4K2C, PYCR3, LSR, ELFN1, BSG, CHMP1A, CLCF1, IRX2-DT, CLDN1, PLP2, KRT18, ASPNAT, MECR, FAM86C1P, MRPL12, UTP4, OTX1, LRRN4, CELSR3, BRSK2, GPR39, PADI1,
ZNF593, ARHGEF16, FAM174C, NEUROG2, ITPA, H2AB2, POLD2, PPP1R16A, MAPK8IP2, BCL2L12, ASB13, CAPSL, AHCY, HOXC13, BCL7B, PSG9, TMEM191B, WDR45, CCDC22, GALNT14, NOP2, ACD, ENTR1, ADGRB1, PDRG1,
SH2D5, RALY, PDZD4, RAB19, RNF126, CAPNS1, RIPPLY2, IRX5, PDZK1IP1, MANEAL, MT1E, PDF, TNNT1, TLCD1, FBXL6, SMOX, KIRREL2, UCN2, MT1JP, ZNF408, SFN, RAP1GAP, CCNO, SPINT2, GPR3,
DCAF4, MYG1, TIMM17B, MST1R, PEMT, TUBG1, SPDYE17, ADISSP, USP43, RPS6KA4, TSEN34, ATAD3A, PMM1, TMUB1, CLPTM1L, UCK1, TRMT61A, RTN4R, CRYBG2, CAMSAP3, PRR36, COL26A1, MAD2L2, TERT, NME2,
KRT8, EMC9, C1QL4, SACK1B, EIF6, TAF6, RECQL4, RAB34, CD70, OTUD5, CCDC74B, MAPK8IP1, HKDC1, CCDC74A, SLC48A1, FJX1, TRAIP, CNPPD1, LBX1, ZIC2, CELSR2, SF3B4, NFKBIB, CDC25B, METTL1,
MTG2, ZMYND19, CHD5, DLL3, ACOT1, ATIC, ABHD14B, LY6K, SYS1-DBNDD2, TMEM191A, ALKBH2, FAM43B, STK11IP, MDH2, DMKN, HENMT1, TP73, PSMD8, NELFCD, DRC10, BRD9, CYB561D1, NFS1, DKKL1, CDK16,
DOHH, ACOT2, LRFN1, CITED4, ZNF212, HRAS, PLEKHN1, PKMYT1, CNIH2, TATDN2, KIAA0319, PRKCZ, AIFM1, SLC66A1, CSPG5, PALM3, PPME1, MNX1, GJB3, CNTROB, COTL1, CTNNBL1, SLC52A2, APLP1, RP1-34B20.4,
SLCO4A1, HES6, C19orf33, PKP3, RELB, RHBDD2, CLUH, UGT2B7, E2F1, RHPN2, CAMK2N2, PIGT, PTGES2, GALNS, RAB5IF, BOP1, CDT1, RHEBL1, PLEK2, FAAP20, CDRT15P10, IL22RA1, SCAMP3, ENO1, S100A5,
RIMS3, POLR3H, H2AB3, CTD-2331H12.5, CCDC9, WFDC2, SYNGR3, CNFN, ABHD12, GPRIN1, PRMT5, POLR2E, AURKAIP1, ARHGEF34P, TUBA1C, PHF13, NOC2L, KISS1R, KAAG1, NBEAP3, METTL27, S100A2, CLPSL2, KIF2C, EXOC3,
CIB2, FAM81A, KCNN4, LAGE3, LARGE2, PUSL1, FBXO2, NCAPH2, AC007325.4, GAD1, C19orf25, YDJC, TIMM50, GALR2, GLTPD2, CITED1, MYEOV, OR2B6, ATG13, ASIC1, TIGD3, RBFA, APOBEC3B, PAX2, NTMT1
